# negative regulation of glucose import (GO:0046325)

Organism: Homo sapiens
Source: miEAA, GO Annotations mature

microRNAs (3):
- hsa-miR-143-3p
- hsa-miR-107
- hsa-miR-103a-3p
